GO Biological Process Annotations 2023
Organism: Homo sapiens
Source: Harmonizome
curated annotations of genes with biological processes

glucagon processing: DPP4
putamen development: FOXP2
  The progression of the putamen over time from its initial formation until its mature state. The putamen is the lens-shaped basal ganglion involved with control of voluntary movement in the brain. (Gene Ontology, GO_0021758)
insulin processing: ERO1B, P4HB, PCSK2, SLC30A5, SLC30A8, YIPF5
  The formation of mature insulin by proteolysis of the precursor preproinsulin. The signal sequence is first cleaved from preproinsulin to form proinsulin; proinsulin is then cleaved to release the C peptide, leaving the A and B chains of mature insulin linked by disulfide bridges. (Gene Ontology, GO_0030070)
cellular response to triacyl bacterial lipopeptide: CD14, TLR1, TLR2
  Any process that results in a change in state or activity of a cell (in terms of movement, secretion, enzyme production, gene expression, etc.) as a result of a triacylated bacterial lipopeptide stimulus. (Gene Ontology, GO_0071727)
positive regulation of relaxation of muscle: CHGA, HRC
  Any process that activates or increases the frequency, rate or extent of relaxation of muscle. (Gene Ontology, GO_1901079)
peptidyl-proline hydroxylation to 3-hydroxy-L-proline: CRTAP
  The modification of peptidyl-proline to form 3-hydroxy-L-proline; catalyzed by procollagen-proline 3-dioxygenase. (Gene Ontology, GO_0018400)
protein deglutathionylation: GLRX
  The protein modification process in which a glutathione molecule is removed from a protein amino acid by breaking a disulfide linkage. (Gene Ontology, GO_0080058)
protein ufmylation: CDK5RAP3, DDRGK1, UBA5, UFC1, UFL1, UFM1
  Covalent attachment of the ubiquitin-like protein UFM1 to another protein. (Gene Ontology, GO_0071569)
ARF protein signal transduction: MYO9B
  A series of molecular signals within the cell that are mediated by a member of the ARF family of proteins switching to a GTP-bound active state. (Gene Ontology, GO_0032011)
octopamine metabolic process: DBH, MOXD1, MOXD2P
mastication: DCANP1, NEUROG1, TIFAB
  The process of biting and mashing food with the teeth prior to swallowing. (Gene Ontology, GO_0071626)
positive regulation of hepatocyte differentiation: MESP1
  Any process that activates or increases the rate or extent of hepatocyte differentiation. (Gene Ontology, GO_0070368)
positive regulation of phospholipid catabolic process: APOC2, ENPP7, PRKCD
  Any process that increases the rate, frequency, or extent of phospholipid catabolism, the chemical reactions and pathways resulting in the breakdown of phospholipids, any lipid containing phosphoric acid as a mono- or diester. (Gene Ontology, GO_0060697)
protein adenylylation: RLIG1, FICD, SELENOO
  The addition of an adenylyl group (adenosine 5'-monophosphate; AMP) to a protein amino acid. (Gene Ontology, GO_0018117)
mitotic sister chromatid cohesion, centromeric: BOD1, NAA50, SGO1
  The cell cycle process in which centromeres of sister chromatids are joined during mitosis. (Gene Ontology, GO_0071962)
cellular response to ether: GOLPH3, LARP1, ZC3H12A
protein farnesylation: AIPL1, FNTA, FNTB
  The covalent attachment of a farnesyl group to a protein. (Gene Ontology, GO_0018343)
octopamine biosynthetic process: DBH, MOXD1, MOXD2P
cloacal septation: WNT11
  The separation of the single opening of the digestive, urinary, and reproductive tracts, the cloaca, into multiple isolated openings during development. (Gene Ontology, GO_0060197)
positive regulation of gonadotropin secretion: INHA, INHBA, INHBB
  Any process that activates or increases the frequency, rate or extent of the regulated release of a gonadotropin. (Gene Ontology, GO_0032278)
lysyl-tRNA aminoacylation: KARS1
  The process of coupling lysine to lysyl-tRNA, catalyzed by lysyl-tRNA synthetase. In tRNA aminoacylation, the amino acid is first activated by linkage to AMP and then transferred to either the 2'- or the 3'-hydroxyl group of the 3'-adenosine residue of the tRNA. (Gene Ontology, GO_0006430)
response to ionomycin: ZC3H12A
regulation of tetrapyrrole metabolic process: CLYBL
regulation of establishment of blood-brain barrier: ADGRA2
  Any process that modulates the rate, frequency or extent of the establishment of the blood-brain barrier, a selectively permeable structural and functional barrier that exists between the capillaries and the brain. (Gene Ontology, GO_0090210)
negative regulation of collagen metabolic process: CIITA, CST3, EMILIN1, IL6
  Any process that decreases the frequency, rate or extent of the chemical reactions and pathways resulting in the metabolism of collagen, any of a group of fibrous proteins of very high tensile strength that form the main component of connective tissue in animals. (Gene Ontology, GO_0010713)
negative regulation of kidney development: BMP4, OXSR1
  Any process that decreases the rate, frequency or extent of kidney development. Kidney development is the process whose specific outcome is the progression of the kidney over time, from its formation to the mature structure. The kidney is an organ that filters the blood and excretes the end products of body metabolism in the form of urine. (Gene Ontology, GO_0090185)
endothelial cell apoptotic process: BMPR2, COL4A3, DAB2IP, HIPK1, IL10
  Any apoptotic process in an endothelial cell. An endothelial cell comprises the outermost layer or lining of anatomical structures and can be squamous or cuboidal. (Gene Ontology, GO_0072577)
mitochondrial asparaginyl-tRNA aminoacylation: DARS2
  The process of coupling asparagine to asparaginyl-tRNA in a mitochondrion, catalyzed by asparaginyl-tRNA synthetase. In tRNA aminoacylation, the amino acid is first activated by linkage to AMP and then transferred to either the 2'- or the 3'-hydroxyl group of the 3'-adenosine residue of the tRNA. (Gene Ontology, GO_0070145)
regulation of skeletal muscle tissue growth: ACTN3, DLL1, MSTN
  Any process that modulates the frequency, rate or extent of skeletal muscle growth. (Gene Ontology, GO_0048631)
proximal/distal axis specification: SIX3
  The establishment, maintenance and elaboration of the proximal/distal axis. The proximal/distal axis is defined by a line that runs from main body (proximal end) of an organism outward (distal end). (Gene Ontology, GO_0009946)
